PMC5828192-oncotarget-09-10818-s002.docx-0-AKT1 AKT1
Homo sapiens, Enrichr library Rummagene kinases

Study: PMC5828192
Set type: gene sets mined from supplementary tables of open-access papers
Resource: https://rummagene.com/

Genes (50):
- PTPRT (protein tyrosine phosphatase receptor type T)
- CYP2D7 (cytochrome P450 family 2 subfamily D member 7 (gene/pseudogene))
- CRKL (CRK like proto-oncogene, adaptor protein)
- NCOA4 (nuclear receptor coactivator 4)
- PRKAR1A (protein kinase cAMP-dependent type I regulatory subunit alpha)
- FH (fumarate hydratase)
- ETV4 (ETS variant transcription factor 4)
- TBX22 (T-box transcription factor 22)
- TNFRSF14 (TNF receptor superfamily member 14)
- MARK1 (microtubule affinity regulating kinase 1)
- MALT1 (MALT1 paracaspase)
- EPHA7 (EPH receptor A7)
- IKZF1 (IKAROS family zinc finger 1)
- AURKC (aurora kinase C)
- CYP2D6 (cytochrome P450 family 2 subfamily D member 6 (gene/pseudogene))
- KAT6A (lysine acetyltransferase 6A)
- GATA2 (GATA binding protein 2)
- NLRP1 (NLR family pyrin domain containing 1)
- KMT2A (lysine methyltransferase 2A)
- SMARCB1 (SWI/SNF related BAF chromatin remodeling complex subunit B1)
- FOXO1 (forkhead box O1)
- CILK1 (ciliogenesis associated kinase 1)
- BUB1B (BUB1 mitotic checkpoint serine/threonine kinase B)
- CHEK1 (checkpoint kinase 1)
- ARNT (aryl hydrocarbon receptor nuclear translocator)
- MITF (melanocyte inducing transcription factor)
- MSH6 (mutS homolog 6)
- BIRC5 (baculoviral IAP repeat containing 5)
- PAX5 (paired box 5)
- DNMT3A (DNA methyltransferase 3 alpha)
- CD79B (CD79b molecule)
- PML (PML nuclear body scaffold)
- RUNX1 (RUNX family transcription factor 1)
- RET (ret proto-oncogene)
- GUCY1A2 (guanylate cyclase 1 soluble subunit alpha 2)
- CDK12 (cyclin dependent kinase 12)
- SEPTIN9 (septin 9)
- ZNF384 (zinc finger protein 384)
- FANCF (FA complementation group F)
- PDGFRB (platelet derived growth factor receptor beta)
- ERCC2 (ERCC excision repair 2, TFIIH core complex helicase subunit)
- PIK3CG (phosphatidylinositol-4,5-bisphosphate 3-kinase catalytic subunit gamma)
- WT1 (WT1 transcription factor)
- NTRK3 (neurotrophic receptor tyrosine kinase 3)
- BCL2L1 (BCL2 like 1)
- ITGA10 (integrin subunit alpha 10)
- LPP (LIM domain containing preferred translocation partner in lipoma)
- TSHR (thyroid stimulating hormone receptor)
- STK11 (serine/threonine kinase 11)
- TFE3 (transcription factor binding to IGHM enhancer 3)
